sequence-specific DNA binding
Mus musculus, Gene Ontology annotations

Binding to DNA of a specific nucleotide composition, e.g. GC-rich DNA binding, or with a specific sequence motif or type of DNA e.g. promotor binding or rDNA binding.

Identifier: GO:0043565
Synonyms: sequence specific DNA binding
Parent terms: is a DNA binding
Child terms with annotated genes: methyl-CpG binding (24); telomeric repeat DNA binding (38); unmethylated CpG binding (10); sequence-specific single stranded DNA binding (15); sequence-specific double-stranded DNA binding (1386)
Aspect: molecular function
Further genes annotated only to more specific terms: 983
Evidence codes: IBA biological aspect of ancestor; IDA direct assay; IEA electronic annotation; IGI genetic interaction; IKR key residues; IMP mutant phenotype; ISA sequence alignment; ISO sequence orthology; ISS sequence or structural similarity; NAS non-traceable author statement

Genes annotated directly (260):
- Meox1: enables, IMP PMID:22206000
- Ezh2: enables, IDA PMID:20956546
- Foxn1: enables, IDA PMID:9108066; IEA
- Srf: enables, IDA PMID:20534669; ISO; IEA
- Kdm6b: enables, IDA PMID:17928865
- Nr2f2: enables, IDA (has input Pou5f1) PMID:7823919; IEA; ISO
- Csrnp3: enables, IDA PMID:17726538; IBA
- Srebf1: enables, IDA (has input Srebf1) PMID:14654692; IDA (has input Fas) PMID:14654692; ISO; IEA
- Smad1 (SMAD family member 1): enables, IDA PMID:23169531
- Nfyb (nuclear transcription factor-Y beta): enables, IGI with Nfya PMID:1698608; IEA
- Rxrb: enables, IGI with Rara (has input Pou5f1) PMID:7823919; IGI with Rarb (has input Pou5f1) PMID:7823919; IEA
- Pou2f2: enables, IDA PMID:17141158; IDA PMID:7720710; IDA PMID:7902581; ISO
- Atf5: enables, IDA PMID:24216764; ISO
- Six3: enables, IDA (has input Atp1a1) PMID:8814301
- Gcm2: enables, ISS; ISO; ISS PMID:9928992
- Ahr: enables, IDA PMID:1605850
- Six2: enables, IDA (has input Six2) PMID:15327782; IDA (has input Gdnf) PMID:15327782; IDA (has input Atp1a1) PMID:8814301; IEA
- Pou1f1: enables, IDA PMID:7902581; IEA
- Nfkb1: enables, IDA (occurs in metanephros) PMID:19404405; ISO
- Rela: enables, IDA (has input Mir7578) PMID:23184950
- Pax3: enables, IDA PMID:11863357; IEA; ISO PMID:11863357
- Pbx1: enables, IDA (has input Six2) PMID:15634706; IDA PMID:16847320; IGI with Meis1 (has input Pax6) PMID:17049510; IGI with Meis2 (has input Pax6) PMID:17049510; 4 more
- Rorb: enables, IDA PMID:16574740; IEA
- Nr1h2: contributes to, ISO | enables, IEA
- Bcl11b: enables, IDA (has input Il2) PMID:16809611
- Dmrta1: enables, IDA PMID:17605809; IEA
- Myf5 (myogenic factor 5): enables, IDA PMID:22638570
- Sox6: enables, IDA PMID:16462943
- Bsx: enables, IDA (has input Agrp) PMID:17550780; IDA (has input Npy) PMID:17550780; IDA PMID:17353277
- Pbx3: enables, IDA PMID:16847320
- Pou6f1: enables, IDA PMID:8463278; ISO
- Cbfb: contributes to, IDA PMID:18258917; IBA
- Csrnp2 (cysteine-serine-rich nuclear protein 2): enables, IDA PMID:17726538; IBA
- Zfp24: enables, IDA PMID:18685786; IEA; ISO
- Irf1: enables, IDA (has input C1ra) PMID:17159910; ISO; IEA
- Grhl2: enables, IDA PMID:21081122; ISS; IEA; ISO
- Dmrt2: enables, IDA PMID:17605809; IEA
- Foxk1: enables, IDA PMID:8007964; IDA PMID:9271401; IEA
- Dmrt3: enables, IDA PMID:17605809; IEA
- Hlx: enables, ISO; IBA; IEA
- Meis2: enables, IGI with Pbx1 (has input Pax6) PMID:17049510; IDA PMID:18787068; ISO
- Egr1: enables, ISS; ISO; IEA
- Pax7: enables, IDA PMID:23070814; IEA
- Sox17: enables, IDA PMID:8636240
- Foxe3: enables, IDA PMID:11980846; IEA
- Suz12: enables, IDA PMID:20956546
- Zbtb18: enables, ISS
- Ikzf1: enables, IMP PMID:7923373
- Stat5a: enables, IDA (has input Rab1a) PMID:12393611; ISO; IEA
- Hnrnpu: enables, IDA PMID:21235343
- Pax6 (paired box 6): enables, IDA (occurs in cerebral cortex; has input Cdk6) PMID:23622063; ISO
- Lhx2: enables, IDA (has input Or8a1) PMID:15173589
- Barx2: enables, IDA (occurs in mesenchymal stem cell; occurs in forelimb bud mesenchyme; has input Col2a1) PMID:15800003
- Meis1: enables, IDA (has input Six2) PMID:15634706; IGI with Pbx1 (has input Pax6) PMID:17049510
- Foxh1 (forkhead box H1): enables, IDA (has input Mixl1) PMID:17568773; IEA; ISO
- Elk3: enables, IDA PMID:20304071; IEA
- Hhex: enables, ISS; ISO; IEA
- Trp53bp1: enables, IDA PMID:23241889
- Gata4: enables, IDA (part of positive regulation of gene expression) PMID:27783597; IDA PMID:8455608; IDA PMID:8754853; IEA; 1 more
- Pou2af2 (POU domain, class 2, associating factor 2): enables, ISS; IBA; IEA; ISO
- Mir214: enables, IDA (has input Gm10768) PMID:29363576; IMP (has input Gm10768) PMID:29363576
- Hes1: enables, ISS; ISO; IEA
- Nr4a3: enables, IDA PMID:8961274; IEA
- Creb3: enables, IDA PMID:8112612
- Wt1: enables, ISS; ISO; ISS PMID:8119964
- Tsnax: contributes to, ISO; IEA | enables, IEA
- Gsx1: enables, IDA PMID:8589431; IDA (has input Ghrh) PMID:8631293; IDA (has input Gsx1) PMID:8631293; ISO; 1 more
- Ctcfl (CCCTC-binding factor like): enables, IDA PMID:17048991; IEA; ISO
- Myrf: enables, NAS PMID:19596243; IBA
- Hnf4a: enables, IDA (occurs in liver) PMID:8306889; IEA; ISO
- Foxa2: enables, IDA (has input Wnt7b) PMID:11914369; IDA (has input Pdx1) PMID:14701942; IDA (occurs in liver) PMID:22737085; IEA; 1 more
- Nsd2: enables, IDA PMID:23241889
- Spi1: enables, IDA PMID:1409581; IDA (has input Csf1r) PMID:23775123; IDA (has input Fcgr2b) PMID:23775123; IDA (has input Itgam) PMID:23775123; 2 more
- Epas1: contributes to, ISO; IEA | enables, IDA PMID:26245371
- Csrnp1: enables, IDA PMID:17726538; IBA
- Hesx1: enables, IDA PMID:12063185; IDA PMID:19879326
- Fezf1: enables, IDA PMID:28245922
- Bcl6: enables, IDA (has input Ighe) PMID:15659391; IEA; ISO
- Hand2: enables, IGI with Tcf3 PMID:12070084
- Zscan10: enables, IDA PMID:19740739; IEA
- Dmbx1: enables, IDA PMID:15890343
- Pou5f1: enables, IDA PMID:16518401; IDA PMID:1690859; IDA PMID:17938240; IDA PMID:18400104; 13 more
- Dmrtc2: enables, IDA PMID:17605809; IEA
- Msx1: enables, IDA (has input Wnt5a) PMID:8858134
- Sox13: enables, IDA PMID:9421502; IDA PMID:9524265
- Mafk: enables, IDA PMID:9240432; IEA; ISO
- Hoxb1: enables, IGI with Pbx1 PMID:18787068; IEA
- Pou4f2: enables, IDA PMID:17668438; IDA PMID:24643061; IDA PMID:7904822; IDA PMID:7935408; 1 more
- Pou3f4: enables, IDA PMID:17141158
- Nkx3-1: enables, IDA PMID:9142502; IEA; ISO
- Zbtb7a (zinc finger and BTB domain containing 7a): enables, IDA PMID:15662416
- Creb1 (cAMP responsive element binding protein 1): enables, IDA PMID:15030764; ISO; IEA
- Pou4f3: enables, IDA PMID:7935408; IDA PMID:8290353
- Gli2: enables, IDA PMID:16611981; IEA; ISO
- Batf: enables, IDA PMID:19578362; IDA PMID:21572431; IDA PMID:22983707; IDA PMID:22992523; 1 more
- Nr2f1: enables, IDA PMID:24349493; IDA (has input Pou5f1) PMID:7823919; IEA; ISO
- Foxo3: enables, IDA PMID:11353388; IEA; ISO
- Neurod1: contributes to, IEA; ISO | enables, IDA (has input Nnat) PMID:15793245; IDA PMID:18388149
- Prdm9: enables, IDA PMID:22028627; IEA
- Tbx1: enables, ISO; ISS PMID:9268629
- Ets2: enables, IDA PMID:1409581; IEA
- Klf4: enables, IDA (occurs in preadipocyte; has input Dlk2) PMID:22306741; IDA PMID:8940147; ISO; IEA
- Six1: enables, IDA (has input Pax3) PMID:17098221; IDA (has input Aldoa) PMID:9826681; IDA (has input Myog) PMID:9826681; IEA; 1 more
- Isl1: enables, IDA PMID:24643061; ISO; IEA
- Zfp42 (zinc finger protein 42): enables, IDA PMID:21530438
- Myod1: enables, IDA PMID:22638570; IDA (has input Mrln) PMID:25640239
- Prox1: enables, IDA PMID:21040746
- Pou2f3: enables, IDA PMID:8224904; ISO; IEA
- Mybbp1a: enables, IBA; ISO
- Esrrb: enables, IDA PMID:23169531; IDA PMID:27601327; IEA; ISS; 1 more
- Nfya: enables, IGI with Nfyb PMID:1698608
- Foxi1: enables, IDA PMID:16159312; IEA
- Ncor2: enables, IDA (occurs in telencephalon; has input Dll1) PMID:17928865; IDA (occurs in telencephalon; has input Hes5) PMID:17928865; IDA (occurs in telencephalon; has input Dcx) PMID:17928865; IDA (occurs in telencephalon; has input Kdm6b) PMID:17928865; 1 more
- Men1: enables, IDA (has input Gata3) PMID:20956546
- Sox7: enables, IDA PMID:10320775
- Ptf1a: enables, IDA PMID:17938243
- Egr2: enables, IDA PMID:11823429; IDA PMID:8093858; ISS; IEA; 1 more
- Heyl: enables, IDA PMID:22615585
- Rest: enables, IDA PMID:10490617; IDA PMID:11039732; ISO; IEA
- Scx (scleraxis scleraxis bHLH transcription factor): enables, IDA PMID:9328840
- Rfx3: enables, IDA PMID:24531968
- Hsf2: enables, IDA (occurs in lens) PMID:18755693; IEA
- Isx: enables, IDA (has input Bco1) PMID:25701869; IDA (has input Scarb1) PMID:25701869; IEA
- Hsf1: enables, IDA (occurs in lens) PMID:18755693; IEA; ISO
- Mef2a: enables, IDA PMID:8096811; ISO; IEA
- Foxb1: enables, IDA (occurs in liver) PMID:8306889; IEA
- Hey1: enables, IDA PMID:22615585
- Prdm16: enables, IDA PMID:17618855; ISO
- Pitx2: enables, IDA (has input Cdkn1a) PMID:20816801
- T: enables, IDA PMID:11071760; IDA (occurs in epiblast cell; has input Nanog) PMID:16801560; IDA PMID:7588606; IDA PMID:8344258
- Mitf: enables, ISA PMID:12086670
- Grhl3: enables, IDA PMID:12666198; IDA PMID:21081122
- Fezf2: enables, IDA PMID:28245922
- Nkx6-2: enables, IDA PMID:8096811
- Hif1a: contributes to, IEA; ISO | enables, IDA (occurs in podocyte) PMID:24030251; IDA PMID:26245371; IDA PMID:9368100; ISO
- Pdx1: enables, IDA (has input Pdx1) PMID:14701942; ISO; IEA
- Trim24: enables, IDA PMID:18026104
- Foxg1: enables, IDA PMID:23332764; IEA
- Trp63: enables, IDA (occurs in keratinocyte; has input Tprg1) PMID:18256694; IDA (occurs in keratinocyte; has input Hes1) PMID:16618808; IDA (has input Dlx5) PMID:18326838; IDA (has input Dlx6) PMID:18326838; 3 more
- Maf: enables, IDA (has input Cryaa) PMID:10603348; IDA (has input Crygf) PMID:10603348
- Ets1: enables, IDA PMID:1409581; IEA; ISO
- Mef2c: enables, IDA (has input Col10a1) PMID:17336904; IDA PMID:21556048; IDA PMID:21610032
- Nanog: enables, IDA PMID:18400104; IDA PMID:20937355
- Nfatc1: enables, IDA PMID:15058383; IDA (has input Il2) PMID:7650004
- Clock (clock circadian regulator): enables, IDA PMID:21613214
- Sp5: enables, IDA PMID:11071760
- Sox18: enables, IDA PMID:7651823
- Ar: enables, IDA PMID:8119157; IEA; ISO
- Stat4 (signal transducer and activator of transcription 4): enables, IDA (occurs in T-helper 1 cell) PMID:11894097
- Tcf7l2: enables, IDA PMID:9488439; ISO
- Lef1: enables, IDA (has input Msgn1) PMID:21750544; IDA PMID:22235033; ISO
- Sox14: enables, ISS
- Pbx4: enables, IDA PMID:17875925
- Cebpb: enables, IDA (has input Krt10) PMID:10588870; IDA (has input Ighe) PMID:15659391; IDA PMID:24216764; ISO; 1 more
- Pou2f1: enables, IDA PMID:1690859; IDA PMID:17140559; IDA PMID:7969117; IDA PMID:8131747; 2 more
- Cdx2: enables, IDA (has input Hoxa7) PMID:19796622
- Chchd2: enables, ISS; IBA; IEA; ISO
- Esr1: enables, IDA PMID:9448000; IEA
- Alx1: enables, IDA PMID:9847249
- Foxa1: enables, IDA (occurs in liver) PMID:22737085; IDA (occurs in liver) PMID:8306889; IEA; ISO
- Polrmt: enables, IDA (part of cellular response to glucose starvation) PMID:23283301; IEA; ISO
- Nobox: enables, IDA (occurs in oocyte; has input Padi6) PMID:20659469; ISO
- Atf2: enables, IMP PMID:15916964; ISO
- Stat3: enables, IDA (occurs in epiblast cell; has input Nanog) PMID:16801560; ISO; IEA
- Fli1: enables, IDA PMID:21867929; IEA
- Gata3: enables, IDA PMID:18621058; IDA PMID:21867929; IEA; ISO
- Bmal1: enables, IDA PMID:21613214
- Pknox2: enables, IDA PMID:16847320; IGI with Pbx1 (has input Pax6) PMID:17049510
- Grhl1: enables, IDA PMID:18288204; IDA PMID:21081122; IEA; ISO
- Rxrg: enables, IGI with Rara (has input Pou5f1) PMID:7823919; IGI with Rarb (has input Pou5f1) PMID:7823919; IEA
- Sox8 (SRY (sex determining region Y)-box 8): enables, IDA PMID:10684944
- Nlrp3: enables, IDA PMID:26098997; IBA
- Mterf1b: enables, IDA PMID:23562081
- Prdm1: enables, IDA PMID:18845144
- Ppara: enables, IDA PMID:16271724; IEA; ISO
- Sox1: enables, IDA (occurs in crystallin accumulating cell; occurs in lens fiber; has input Cryaa) PMID:9512512
- Eomes: enables, IEA; ISO PMID:21245162
- Ctcf: enables, IDA PMID:11743158; IDA PMID:12075007; IEA; ISO
- Foxo1: enables, IDA PMID:11353388; IEA; ISS; ISO
- Irf2: enables, IDA PMID:8475044; IEA; ISO
- Foxd1: enables, IDA (has input Pgf) PMID:13678594; IEA; ISO
- Foxo4: enables, IDA PMID:11353388; IEA; ISO
- Meox2: enables, ISO; ISS; IEA
- Nfatc3: enables, IDA (has input Il4) PMID:7650004
- Mafb: enables, IDA PMID:11823429
- E2f1: enables, IDA PMID:11672531; ISO; IEA
- Pknox1: enables, IDA PMID:17875925
- Rbpj: enables, IDA PMID:17658278; IDA PMID:17938243; IDA PMID:18381292; IEA; 1 more
- Nfe2l2: enables, IDA PMID:9240432; ISO; IEA
- Shox2: enables, IDA PMID:23332764
- Camta2: enables, IDA PMID:25049392
- Sirt3: enables, IDA (part of cellular response to glucose starvation) PMID:23283301; IEA; ISO
- Nr4a1: enables, IDA PMID:18388149; IDA PMID:8961274; IEA
- Dmrta2: enables, IDA PMID:17605809; IEA
- Rora: enables, IDA PMID:18055760; IEA; ISO; ISS PMID:11053433
- Rxra: enables, IGI with Rara (has input Pou5f1) PMID:7823919; IGI with Rarb (has input Pou5f1) PMID:7823919; IEA; ISO
- Cux1: enables, IDA PMID:1363085; ISO
- Neurog2: enables, IDA (has input Dll1) PMID:17141158
- Pou3f3 (POU domain, class 3, transcription factor 3): enables, IDA PMID:11997177
- Atoh1: enables, IDA PMID:16679559
- Six4: enables, IDA (has input Atp1a1) PMID:8814301; IDA (has input Aldoa) PMID:9826681; IDA (has input Myog) PMID:9826681; IEA
- Ascl2 (achaete-scute family bHLH transcription factor 2): enables, IDA PMID:9676199
- Hand1: enables, IGI with Tcf3 PMID:12070084
- E2f6: enables, IDA PMID:18667754
- Zfp423: enables, IMP (occurs in cerebellar granule cell precursor) PMID:27727273; IBA; ISO; IEA; 1 more
- Nkx2-2: enables, IDA (has input Pdx1) PMID:14701942
- Irf4: enables, IDA PMID:22983707; IDA PMID:22992523; IDA PMID:22992524
- Tsn: contributes to, ISO | enables, IEA
- Rara: enables, IDA (has input Kdm6b) PMID:17928865; IGI with Rxra (has input Pou5f1) PMID:7823919; IGI with Rxrb (has input Pou5f1) PMID:7823919; IGI with Rxrg (has input Pou5f1) PMID:7823919; 1 more
- Camta1: enables, IDA PMID:25049392
- Snai1 (snail family zinc finger 1): enables, IDA PMID:9676199
- Yy1: enables, IDA PMID:23942234; ISO; IEA
- Gli3: enables, IDA PMID:16611981; IEA
- Sox2 (SRY (sex determining region Y)-box 2): enables, IDA PMID:18400104; IDA PMID:23169531; IDA (has input Crygf) PMID:7628452; IDA (has input Spp1) PMID:9649510; 3 more
- Egr3: enables, IDA PMID:23332764; IEA
- Sp1: enables, IDA PMID:11071760; ISO
- Ikzf3: enables, IDA PMID:9155026; IEA; ISO
- Tcf3: enables, IGI with Tcf3 PMID:12070084; IDA (occurs in precursor B cell) PMID:16428437; IDA PMID:17938243; IDA PMID:18388149
- Cebpa: contributes to, ISO | enables, IDA PMID:11672531; ISO; IEA
- Pou4f1: enables, IDA PMID:17668438; IDA PMID:7935408; IDA PMID:8290353; IDA PMID:8621561
- Zbtb48: enables, IBA; IEA
- Hoxa2: enables, IDA (has input Six2) PMID:15634706
- Zfp809: enables, IDA PMID:19270682
- Ascl1: enables, IDA (has input Dll1) PMID:17141158
- Alx4: enables, IDA PMID:9786416
- Nfatc2: enables, IDA (has input Tnf) PMID:7650004; IDA (has input Csf2) PMID:7650004; IDA (has input Il2) PMID:7650004; IDA (has input Il4) PMID:7650004; 1 more
- Pou5f2 (POU domain class 5, transcription factor 2): enables, IDA PMID:7902581
- Ikzf4 (IKAROS family zinc finger 4): enables, IDA PMID:22638570
- Foxp3: enables, IDA (occurs in CD4-positive, alpha-beta T cell; has input Ifng) PMID:17028180; IDA (occurs in CD4-positive, alpha-beta T cell; has input Ctla4) PMID:17028180; IDA (occurs in CD4-positive, alpha-beta T cell; has input Tnfrsf18) PMID:17028180; IDA (occurs in CD4-positive, alpha-beta T cell; has input Il2) PMID:17028180; 4 more
- Foxc2: enables, IEA; ISO; ISS PMID:9169153
- Nkx2-1: enables, IDA (has input Wnt7b) PMID:11914369; IDA (has input Sftpa1) PMID:7896788; ISO
- Gata1: enables, IDA (has input Klf1) PMID:8195185; IDA PMID:9787185; IDA PMID:8524811; IEA; 1 more
- Six5: enables, IDA (has input Atp1a1) PMID:8814301; IEA
- Hey2: enables, IDA PMID:22615585; IEA; ISO
- Ncor1: enables, IDA (occurs in telencephalon; has input Dcx) PMID:17928865; IDA (occurs in telencephalon; has input Gfap) PMID:17928865
- Sox9 (SRY (sex determining region Y)-box 9): enables, IDA (occurs in mesenchymal stem cell; occurs in forelimb bud mesenchyme; has input Col2a1) PMID:15800003; IDA PMID:25229425; IDA PMID:26146088; IEA; 1 more
- Hsf4: enables, IDA (occurs in lens) PMID:18755693; IEA; ISO
- Rag1: enables, IMP PMID:10601033; IDA PMID:19396172; IEA; IBA
- Foxa3: enables, IDA (occurs in liver) PMID:8306889; IEA
- Safb: enables, IBA; ISO
- Stat6: enables, IDA (has input Ighe) PMID:15659391; ISO
- Gata6: enables, IDA (has input Wnt7b) PMID:11914369; IEA; ISO
- Nr6a1: enables, IDA PMID:7854358; IDA PMID:9025060; IEA
- Ddit3: contributes to, ISO
- Satb2 (special AT-rich sequence binding protein 2): enables, IGI with Atf4 PMID:16751105; IGI with Runx2 PMID:16751105
- Arnt: contributes to, ISO | enables, IDA PMID:26245371; IEA; ISO
- Dmrt1 (doublesex and mab-3 related transcription factor 1): enables, IDA PMID:17605809; IEA
- Hsf3: enables, IDA PMID:19864465; IEA
- Hoxb8: enables, IMP PMID:11571641
- Rsl1: enables, IDA PMID:22801370
- Nr4a2: enables, IDA PMID:8961274; IEA; ISO PMID:8737662
- Hmx3: enables, IDA PMID:10206974
- Rarb: enables, IGI with Rxra (has input Pou5f1) PMID:7823919; IGI with Rxrb (has input Pou5f1) PMID:7823919; IGI with Rxrg (has input Pou5f1) PMID:7823919; IEA
- Myog: enables, IDA PMID:22638570; IEA; ISO
- Zbtb35: enables, IMP PMID:20303951
- Tead4: enables, IDA PMID:22529382
- Osr2: enables, IDA PMID:17547533
- Pou3f2: enables, IDA PMID:17141158; ISO
- Xbp1: enables, IDA PMID:8657566; ISO; IEA
- Nr3c1: enables, IDA PMID:7883868; IEA; ISO

Genes annotated directly: enables, IEA; ISO (66):
- Arid5a (AT-rich interaction domain 5A)
- Atf4 (activating transcription factor 4)
- Atf6 (activating transcription factor 6)
- Bptf (bromodomain PHD finger transcription factor)
- Calcoco1 (calcium binding and coiled coil domain 1)
- Cux2 (cut-like homeobox 2)
- E2f2 (E2F transcription factor 2)
- E2f3 (E2F transcription factor 3)
- Elf2 (E74-like factor 2)
- Erf (Ets2 repressor factor)
- Esr2 (estrogen receptor 2 (beta))
- Foxd2 (forkhead box D2)
- Foxf2 (forkhead box F2)
- Foxj2 (forkhead box J2)
- Foxj3 (forkhead box J3)
- Foxl1 (forkhead box L1)
- Foxm1 (forkhead box M1)
- Foxp2 (forkhead box P2)
- Gata2 (GATA binding protein 2)
- Gsc2 (goosecoid homebox 2)
- Hoxa1 (homeobox A1)
- Hoxa13 (homeobox A13)
- Hoxa7 (homeobox A7)
- Hoxb13 (homeobox B13)
- Hoxb2 (homeobox B2)
- Irf3 (interferon regulatory factor 3)
- Irf5 (interferon regulatory factor 5)
- Irf6 (interferon regulatory factor 6)
- Irx1 (Iroquois homeobox 1)
- Irx2 (Iroquois homeobox 2)
- Klf14 (Kruppel-like transcription factor 14)
- Lhx3 (LIM homeobox protein 3)
- Lhx4 (LIM homeobox protein 4)
- Lonp1 (lon peptidase 1, mitochondrial)
- Maff (Maf bZIP transcription factor F)
- Mmp12 (matrix metallopeptidase 12)
- Nkx6-3 (NK6 homeobox 3)
- Nr1h3 (nuclear receptor subfamily 1, group H, member 3)
- Nr1h4 (nuclear receptor subfamily 1, group H, member 4)
- Nr2c2 (nuclear receptor subfamily 2, group C, member 2)
- Nr2e3 (nuclear receptor subfamily 2, group E, member 3)
- Nr2f6 (nuclear receptor subfamily 2, group F, member 6)
- Nr3c2 (nuclear receptor subfamily 3, group C, member 2)
- Nr5a1 (nuclear receptor subfamily 5, group A, member 1)
- Nr5a2 (nuclear receptor subfamily 5, group A, member 2)
- Pgr (progesterone receptor)
- Pparg (peroxisome proliferator activated receptor gamma)
- Prdm2 (PR domain containing 2, with ZNF domain)
- Rfx5 (regulatory factor X, 5 (influences HLA class II expression))
- Satb1 (special AT-rich sequence binding protein 1)
- Scrt1 (scratch family zinc finger 1)
- Smad4 (SMAD family member 4)
- Snai2 (snail family zinc finger 2)
- Spdef (SAM pointed domain containing ets transcription factor)
- Tbx2 (T-box 2)
- Tbx21 (T-box 21)
- Tfam (transcription factor A, mitochondrial)
- Tlx2 (T cell leukemia, homeobox 2)
- Usf1 (upstream transcription factor 1)
- Vdr (vitamin D (1,25-dihydroxyvitamin D3) receptor)
- Zbtb33 (zinc finger and BTB domain containing 33)
- Zbtb4 (zinc finger and BTB domain containing 4)
- Zfp105 (zinc finger protein 105)
- Zfp148 (zinc finger protein 148)
- Zfp263 (zinc finger protein 263)
- Zfp523 (zinc finger protein 523)

Genes annotated directly: enables, IEA (92):
4930522L14Rik, Bcl2, Ehf, Elf1, Elf3, Elf4, Elf5, Elk1, Elk4, Erfl, Erg, Esrrg, Etv1, Etv2, Etv3, Etv3l, Etv4, Etv5, Etv6, Fev, Foxb2, Foxd3, Foxd4, Foxf1, Foxi2,
Foxi3, Foxj1, Foxl2, Foxl3, Foxn2, Foxn3, Foxn4, Foxo6, Foxp1, Foxp4, Foxq1, Foxr1, Foxr2, Foxs1, Gabpa, Gata5, Gatad1, Gatad2b, Gmeb1, Hnf4g, Hoxd1, Hsf5, Hsfy2, Kdm2b, Mta1,
Mta2, Mta3, Nfilz, Nr1d1, Nr1d2, Nr1h5, Nr1i2, Nr1i3, Nr2c1, Nr2e1, Ppard, Rarg, Rere, Rorc, Spib, Spic, Thrb, Trps1, Zfp112, Zfp329, Zfp410, Zfp457, Zfp458, Zfp52, Zfp595,
Zfp677, Zfp707, Zfp708, Zfp759, Zfp773, Zfp820, Zfp871, Zfp941, Zfp948, Zfp954, Zfp982, Zfp999, Zglp1, Zkscan1, Zkscan7, Zscan12, Zscan26

Genes annotated directly: enables, ISO; IEA (21):
- Fos (Fos proto-oncogene, AP-1 transcription factor subunit)
- Nkx6-1 (NK6 homeobox 1)
- Klf5 (Kruppel-like transcription factor 5)
- Msx2 (msh homeobox 2)
- Plagl2 (pleiomorphic adenoma gene-like 2)
- Dlx4 (distal-less homeobox 4)
- Stat5b (signal transducer and activator of transcription 5B)
- Jund (jun D proto-oncogene, AP-1 transcription factor subunit)
- Atf1 (activating transcription factor 1)
- Junb (jun B proto-oncogene, AP-1 transcription factor subunit)
- Jun (Jun proto-oncogene, AP-1 transcription factor subunit)
- Gmeb2 (glucocorticoid modulatory element binding protein 2)
- Pax8 (paired box 8)
- Nkx2-5 (NK2 homeobox 5)
- Cebpd (CCAAT/enhancer binding protein delta)
- Nkx2-9 (NK2 homeobox 9)
- Fosb (Fos B proto-oncogene, AP-1 transcription factor subunit)
- Pou3f1 (POU domain, class 3, transcription factor 1)
- Smad3 (SMAD family member 3)
- Hnf1a (HNF1 homeobox A)
- Hnf1b (HNF1 homeobox B)

Genes annotated directly: enables, ISS; IEA; ISO (14):
- Zfp281 (zinc finger protein 281)
- Gzf1 (GDNF-inducible zinc finger protein 1)
- Cxxc5 (CXXC finger 5)
- Tbx5 (T-box 5)
- Zbtb49 (zinc finger and BTB domain containing 49)
- Gli1 (GLI-Kruppel family member GLI1)
- Hlf (HLF transcription factor, PAR bZIP family)
- Tfap2b (transcription factor AP-2 beta)
- Tbx3 (T-box 3)
- Ppargc1a (peroxisome proliferative activated receptor, gamma, coactivator 1 alpha)
- Zic3 (zinc finger protein of the cerebellum 3)
- Zbtb14 (zinc finger and BTB domain containing 14)
- Cebpg (CCAAT/enhancer binding protein gamma)
- Prdm5 (PR domain containing 5)

Genes annotated directly: enables, ISO (37):
- Tstd1 (thiosulfate sulfurtransferase (rhodanese)-like domain containing 1)
- Sp4 (trans-acting transcription factor 4)
- Sry (sex determining region of Chr Y)
- Rfc1 (replication factor C (activator 1) 1)
- Zfp174 (zinc finger protein 174)
- Yy2 (Yy2 transcription factor)
- Ercc6 (excision repair cross-complementing rodent repair deficiency, complementation group 6)
- Trp53 (transformation related protein 53)
- Nucleolin (nucleolin multifunctional protein)
- Fosl2 (fos-like antigen 2)
- Ptbp1 (polypyrimidine tract binding protein 1)
- Srebf2 (sterol regulatory element binding factor 2)
- Tef (thyrotroph embryonic factor)
- Mlxipl (MLX interacting protein-like)
- Hmx1 (H6 homeobox 1)
- Hmbox1 (homeobox containing 1)
- Tfap4 (transcription factor AP4)
- Trp73 (transformation related protein 73)
- Max (Max protein)
- Zfp384 (zinc finger protein 384)
- Stat1 (signal transducer and activator of transcription 1)
- Mtpn (myotrophin)
- Top2a (topoisomerase (DNA) II alpha)
- Thra (thyroid hormone receptor alpha)
- Myc (Myc proto-oncogene, bHLH transcription factor)
- Meis3 (Meis homeobox 3)
- Nr0b1 (nuclear receptor subfamily 0, group B, member 1)
- Zeb1 (zinc finger E-box binding homeobox 1)
- Ybx1 (Y box protein 1)
- Zfp382 (zinc finger protein 382)
- Usf2 (upstream transcription factor 2)
- Rel (Rel proto-oncogene, NFKB subunit)
- Esx1 (extraembryonic, spermatogenesis, homeobox 1)
- Tfap2a (transcription factor AP-2, alpha)
- E2f5 (E2F transcription factor 5)
- Egr4 (early growth response 4)
- Kcnip3 (Kv channel interacting protein 3, calsenilin)

Genes annotated directly: enables, ISS; ISO (7):
Hic1, Repin1, Zfp110, Zfp369, Zfp711, Zgpat, Zkscan3

Genes annotated directly: enables, IEA; ISS; ISO (5):
Thap1, Foxe1, Foxk2, Esrra, Foxc1

Genes annotated directly: enables, IBA (8):
Jmjd4, Myrfl, Pgbd1, Rag2, Snapc1, Zfp316, Zfp451, Zfp787

Shown not to apply (3):
- Dmrtb1 (DMRT-like family B with proline-rich C-terminal, 1)
- Hopx (HOP homeobox): enables, IDA PMID:12297045
- Nr0b1 : enables, IDA PMID:27601327

Complexes and other annotated entities (2):
- E2F2-DP1 transcription factor complex: enables, ISS
- RXRalpha-TRalpha nuclear hormone receptor complex: enables, IDA PMID:8910441
